Cell type: Epithelial cell, Pancreas, Pancreatic adenocarcinoma
Species: Homo sapiens
Database: CellMarker 2.0
Cell Ontology: CL:0000066
Papers: Tumor Microbiome Diversity and Composition Influence Pancreatic Cancer Outcomes. Cell 2019 (PMID 31398337)
Tissue: Pancreas
Condition: Pancreatic adenocarcinoma

Marker genes (2):
- Cytokeratin AE1: experiment (PMID 31398337)
- Cytokeratin AE3: experiment (PMID 31398337)
